positive regulation of endothelial cell apoptotic process
Bos taurus, Gene Ontology annotations

Any process that activates or increases the frequency, rate or extent of endothelial cell apoptotic process.

Identifier: GO:2000353
Synonyms: positive regulation of apoptosis of endothelial cells; positive regulation of endothelial cell programmed cell death by apoptosis; positive regulation of killing of endothelial cells; positive regulation of programmed cell death of endothelial cells by apoptosis; positive regulation of programmed cell death, endothelial cells
Parent terms: is a positive regulation of apoptotic process; is a regulation of endothelial cell apoptotic process
Regulates: positively regulates endothelial cell apoptotic process
Aspect: biological process
Evidence codes: IBA biological aspect of ancestor; IEA electronic annotation; ISS sequence or structural similarity

Genes annotated directly (2):
- ECSCR (endothelial cell surface expressed chemotaxis and apoptosis regulator): involved in, IBA
- F3 (coagulation factor III, tissue factor): involved in, ISS

Genes annotated directly: involved in, IEA (8):
- CCL2 (chemokine (C-C motif) ligand 2)
- CD40 (CD40 molecule)
- ITGA4 (integrin subunit alpha 4)
- NGFR (nerve growth factor receptor)
- PLCG1 (phospholipase C gamma 1)
- PRKCI (protein kinase C iota)
- TGFB1 (transforming growth factor beta 1)
- THBS1 (thrombospondin 1)
